GO term: integrin binding
Species: Macaca mulatta
Database: Gene Ontology annotations
Description: Binding to an integrin.
Identifier: GO:0005178
Parent terms: is a signaling receptor binding; is a protein-containing complex binding; is a cell adhesion molecule binding
Child terms with annotated genes: integrin binding involved in cell-matrix adhesion (3)
Aspect: molecular function
Evidence codes: IBA biological aspect of ancestor; IEA electronic annotation; ISS sequence or structural similarity

Genes annotated directly (7):
- FERMT3 (FERM domain containing kindlin 3): enables, IEA; IBA
- TLN1 (talin 1): enables, IEA; IBA
- CD151 (CD151 molecule): enables, IEA; ISS
- PPIA (peptidylprolyl isomerase A): enables, ISS
- ADAM9 (ADAM metallopeptidase domain 9): enables, IEA; IBA
- IL1B (interleukin 1 beta): enables, IEA; ISS
- SLC6A4 (solute carrier family 6 member 4): enables, IEA; ISS

Genes annotated directly: enables, IBA (16):
CCN4, CCN5, CCN6, FERMT1, GPNMB, ITGB1, ITGB1BP1, ITGB2, ITGB4, ITGB5, ITGB7, ITGB8, ITGBL1, LAMB1, NF2, TLN2

Genes annotated directly: enables, IEA (68):
ACTN1 ADAM17 ANGPTL3 ANXA7 CALR CD226 CD40LG CD81 CD9 CDH17 CDH26 CIB2 COL16A1 COL3A1 COL4A3 COMP CX3CL1 CXADR EMP2 F11R FAP FBLN1 FBN1 FGF1 FRMD5
IBSP ICAM1 ICAM2 ICAM3 ICAM4 ICAM5 IGF1 IGF2 ILK ISG15 ITGA5 ITGAV JAM2 JAML KDR LAMB2 LCP1 LGALS8 LOC717486 LRP12 MFGE8 MYH9 NISCH NRG1 P4HB
PLPP3 PTN PTPN2 PTPRZ1 RAVER1 S1PR2 S1PR3 SELP SRC SVEP1 SYK THBS1 THBS4 THY1 TNC UTRN VCAM1 VWF

Genes annotated directly: enables, IBA; IEA (13):
- CCN2 (cellular communication network factor 2)
- SPP1 (secreted phosphoprotein 1)
- JAM3 (junctional adhesion molecule 3)
- ESM1 (endothelial cell specific molecule 1)
- VTN (vitronectin)
- CCN3 (cellular communication network factor 3)
- CCN1 (cellular communication network factor 1)
- SEMA7A (semaphorin 7A)
- ITGB6 (integrin subunit beta 6)
- TNN (tenascin N)
- ITGB3 (integrin subunit beta 3)
- ADAM15 (ADAM metallopeptidase domain 15)
- FN1 (fibronectin 1)

Further genes annotated to more specific terms (2):
EMILIN1, MADCAM1
